# dilated cardiomyopathy 1NN

Organism: Rattus norvegicus
Source: Alliance of Genome Resources disease annotations
Evidence codes: IEA electronic annotation

A dilated cardiomyopathy that has material basis in mutation in the RAF1 gene on chromosome 3p25.

Associated genes (1):
- Raf1 (Raf-1 proto-oncogene, serine/threonine kinase): implicated via orthology, IEA based on RAF1 (Hsa)

Identifier: DOID:0110432
Synonyms: CMD1NN
Parent terms: is a autosomal dominant disease; is a dilated cardiomyopathy
